# arachidonate 15-lipoxygenase activity

Organism: Mus musculus
Source: Gene Ontology annotations
Aspect: molecular function
Evidence codes: IBA biological aspect of ancestor; IDA direct assay; IEA electronic annotation; IMP mutant phenotype; ISO sequence orthology; ISS sequence or structural similarity

Catalysis of the reaction: arachidonate + O2 = (5Z,8Z,11Z,13E)-(15S)-15-hydroperoxyicosa-5,8,11,13-tetraenoate.

Genes annotated directly (4):
- Alox12 (arachidonate 12-lipoxygenase): enables, IEA; ISS; IBA; ISO
- Alox15 (arachidonate 15-lipoxygenase): enables, IMP PMID:22467300; IDA PMID:8188678; IDA (occurs in cytosol) PMID:8188678; IEA; 2 more
- Alox12e (arachidonate lipoxygenase, epidermal): enables, IBA
- Alox8 (arachidonate 8-lipoxygenase): enables, IDA PMID:27435673; IBA; ISO; IEA

Identifier: GO:0050473
Parent terms: is a oxidoreductase activity, acting on single donors with incorporation of molecular oxygen, incorporation of two atoms of oxygen
